Gene set: t59-kidney_consensus
Species: Rattus norvegicus (genes given as human orthologs)
Database: Harmonizome dataset MoTrPAC Rat Endurance Exercise Training
Set type: tissue sample
Association: gene-tissue sample association by differential expression of gene across tissue samples
Measurement: gene expression by RNA-seq

High expression (282):
POR, FADS1, SCIN, APOB, DIO1, SULT1C2, S100G, CD99L2, COL15A1, PKLR, GSN, RPS27, RPL32, HBB, SERPINF1, INMT, MMP9, ZFYVE16, DPYD, ST6GALNAC4, RPL12, MYL6, ASPM, HSD17B1, RPL37A,
CROCC, EIF4EBP1, ADAMTSL2, SMG1, SLC16A7, RPS16, SNU13, SLC28A1, RPS24, HSD11B2, CYP39A1, HACL1, SLC2A4, ADGRV1, SEMA3D, FAM43A, SLC26A1, EIF3F, MATN1, KRT17, ATP5IF1, SDC3, TPT1, RPL17, INPP5J,
RPLP2, TMC5, POLR2D, PDK2, SIM1, RPL18A, IGFBP4, RPLP1, SREBF1, ALDH7A1, HSD11B1, TP53INP2, SLC71A1, NOL3, RPS17, TKFC, PTPN4, CHCHD10, EFR3B, ZBTB20, ACO1, HSPB6, ITPR1, PP2D1, SLC9A3,
SNX3, SLCO4C1, RPL13A, TSKU, PNOC, BPNT2, TMED7, PRR35, A1CF, LCP1, TSC22D3, GHITM, AADAC, ELOVL2, AKAP11, SORCS1, GPM6A, RGCC, RBPMS, VIM, RHBDD2, A4GALT, EXOC3L2, SLC36A4, RPS28,
ABCG2, ACVR1C, ROGDI, CHDH, GULP1, KCNQ1, ERBB3, TSPAN12, TIMP1, ANGPT2, COX5B, RPS8, CORIN, STK39, LRTM2, ACSM3, DNM2, C1GALT1, BIRC6, RPL27A, CNR1, APOC2, MATR3, KHK, SLFN5,
EGR1, PGRMC1, UTRN, ANXA2, RPL4, NDUFA12, AGO3, RPSA, ZYG11B, ANKRD26, RPS5, PAQR7, TRPM7, VPS37C, FOXJ2, RPL41, PHIP, UBA52, FAU, RPL21, AK2, ABCG1, SPOPL, MX2, RAB11FIP1,
NHERF2, SLC13A3, JAM2, N4BP2, RPLP0, SATB2, DGKA, ATP6V0C, SLC4A9, TWSG1, MEGF11, FXYD6, AZGP1, PXMP4, SLC4A10, PRELP, TBC1D9, PTPRN, TAMALIN, MTURN, RAP1A, DECR1, CHPT1, WDR19, SPRY1,
TGFBR1, UPK3B, RPL26, BHMT, ALDOA, ETFDH, DMTN, THBS2, R3HDM1, UHMK1, CD48, SLC13A1, ICAM5, VWA5A, ADGRL1, CENPV, BEST1, SLC25A30, GCK, RPL13, GFM1, ARL5B, MYBL1, KCNJ15, DAB2IP,
SLC22A8, EPHX2, SPCS3, CHKB, RASSF9, FDFT1, RORC, ARNT2, DOCK5, ACE2, SF3B4, LIFR, PIGQ, NUDT2, ST6GALNAC2, MGLL, PLOD2, B3GAT1, PRIMA1, CAST, NFAT5, RASD2, HERPUD1, UBA7, SLC51A,
RNF128, ABCD3, AP2A2, MMUT, MAP3K1, MX1, BCAR1, ENTREP3, HK3, RNF183, SGPP2, GSR, NDUFA11, RGMA, PROM2, SLC26A7, EPM2AIP1, FOS, HEG1, MGST1, LEPR, KCNN2, FN1, RPS6KA3, HADHA,
SOX12, USP53, B4GAT1, CGGBP1, SF3A2, YBX3, NDUFB9, UCP2, TRIM23, PDXK, DMXL2, MTMR7, CHRDL1, IBA57, IGF1, MIB1, BTF3P11, GTF2F1, CYBB, MYCL, SNCG, RAB25, WDFY3, NDUFB10, TMEM213,
ARHGAP29, PTGER3, KRT18, PAPPA2, PLEKHB1, RNF213, FRAS1
